Inositol phosphate metabolism
Homo sapiens, Harmonizome dataset Reactome Pathways 2024

Link: https://reactome.org/PathwayBrowser/#/R-HSA-1483249
Set type: pathway
Association: protein-pathway associations from curated pathways
Measurement: association by literature curation

Genes (48):
SYNJ1, MIOX, PPIP5K2, INPPL1, IPPK, IP6K3, INPP5B, IP6K1, PLCZ1, PLCD3, INPP4B, NUDT4, IPMK, CALM1, IMPA2, PLCE1, INPP5D, PLCG2, IP6K2, OCRL, PLD4, INPP4A, PLCB1, ITPKC, MTMR7,
NUDT10, ITPK1, PLCG1, INPP5J, PLCB3, PLCB2, PLCH1, MTMR9, PLCD4, PPIP5K1, PLCB4, INPP5A, NUDT11, ITPKB, PLCD1, INPP1, NUDT3, PTEN, ISYNA1, MINPP1, IMPA1, PLCH2, ITPKA
